Regulator: Dpf2 (double PHD fingers 2)
Species: Mus musculus
Database: RegNetwork

Targets (9):
Esrrb, Foxp3, Nfe2, Pou5f1, Sall4, Smarca4, Tfcp2l1, Zfp281, Zfp42
